GO term: N6-(1,2-dicarboxyethyl)AMP AMP-lyase (fumarate-forming) activity
Species: Gallus gallus
Database: Gene Ontology annotations
Description: Catalysis of the reaction: N6-(1,2-dicarboxyethyl)AMP = fumarate + AMP.
Identifier: GO:0004018
Parent terms: is a amidine-lyase activity
Aspect: molecular function
Evidence codes: IBA biological aspect of ancestor; IEA electronic annotation

Genes annotated directly (1):
- ADSL (adenylosuccinate lyase): enables, IEA; IBA
